elongated multinucleate aseptate vegetative cell
Schizosaccharomyces pombe, PomBase single-locus phenotype annotations

A cell morphology phenotype in which a vegetative cell is elongated, has no septum, and contains more than one nucleus.

Identifier: FYPO:0002049
Synonyms: elongated multinucleate aseptate cells during vegetative growth
Parent terms: is a elongated multinucleate vegetative cell; is a elongated aseptate vegetative cell
Child terms with annotated genes: inviable elongated multinucleate aseptate vegetative cell (18); branched elongated multinucleate aseptate vegetative cell (3); swollen elongated multinucleate aseptate vegetative cell (5)

Genes whose perturbation gives this phenotype (9):
- sid1 (PAK-like GC kinase Sid1): sid1-125 (amino_acid_mutation, Not assayed or wild type, microscopy) PMID:38989013
- mob1 (Sid2-Mob1 kinase complex regulatory subunit Mob1): mob1-1 (amino_acid_mutation, Not assayed or wild type, microscopy) PMID:40385371
- dma1 (mitotic spindle checkpoint ubiquitin ligase Dma1): dma1+ (wild_type, Overexpression, Western blot assay) PMID:8978687
- cdc7 (serine/threonine protein kinase SIN pathway Cdc7): cdc7-i10 (partial_amino_acid_deletion, Not assayed or wild type, microscopy) PMID:12354095; cdc7-24 (unknown, Not assayed or wild type, microscopy) PMID:12354095
- fim1 (fimbrin): fim1+ (wild_type, Overexpression, microscopy) PMID:11294907
- sid2 (serine/threonine protein kinase (NDR family) Sid2): sid2-1 (unknown, Not assayed or wild type, microscopy) PMID:11271422
- ain1 (alpha-actinin): ain1delta (deletion, microscopy) PMID:11294907
- par1 (serine/threonine protein phosphatase PP2A regulatory subunit B-56 Par1): par1delta (deletion, Other) PMID:25487150
- spg1 (GTPase Spg1): spg1-106 (amino_acid_mutation, Not assayed or wild type, microscopy) PMID:10799520

Further genes annotated to more specific terms (18):
bgs1, byr4, cdc11, cdc12, cdc15, cdc3, cdc4, cdc8, etd1, nuc2, pkd2, plo1, ppc89, rad24, rng2, rng3, sid4, stg1
